U2-type prespliceosome
Candida parapsilosis CDC317, Gene Ontology annotations

A spliceosomal complex that is formed by association of the 5' splice site with the U1 snRNP, while the branch point sequence is recognized by the U2 snRNP. The prespliceosome includes many proteins in addition to those found in the U1 and U2 snRNPs. Commitment to a given pair of 5' and 3' splice sites occurs at the time of prespliceosome formation.

Identifier: GO:0071004
Synonyms: major prespliceosome
Parent terms: is a U2-type spliceosomal complex; is a prespliceosome
Aspect: cellular component
Evidence codes: IEA electronic annotation

Genes annotated directly (2):
- CPAR2_108080 (splicing factor SR family protein): part of, IEA
- CPAR2_212240 (uncharacterized protein): part of, IEA
